ZBTB14 (zinc finger and BTB domain containing 14)
Homo sapiens, ChEA3 tissue library, ovary

Content: genes co-expressed with the factor in samples of this tissue

Co-expressed genes (300):
ASS1P1, USP16, KRT8P23, OR8H1, OR51F5P, RP11-747H12.1, RP6-218J18.2, AMELX, RP11-397E7.4, KRTAP10-13P, RP11-97N10.1, BTN1A1, RP11-510M2.4, RP5-964H19.2, MTND4LP10, MTND1P11, OR51H2P, FIG4, RP5-901A4.5, CICP11, CH507-254M2.4, SLC25A5P5, ABCA17P, RP11-1109M24.15, AC018442.1,
CLRN2, SUMO2P17, LGALS7, MED28P8, PTCRA, Z95704.3, RP11-296P7.4, OR51I1, C6orf47, RP11-560A7.1, IFNL4, ZNF724, RP11-565H13.3, EXOGP1, OR2A12, CTD-2258A20.3, HARS1, RP11-419M24.5, WFIKKN1, EEF1DP5, MYL10, RP11-807H22.5, GALNTL6, ATRIP, SLC1A7,
YBX1P7, OR7E8P, CICP20, SOX10, RP11-549A6.1, OSCAR, ARL2BPP1, RFPL3S, GARIN5B, IRX1, SLC22A8, OR10R3P, DRG1, MTCO1P51, AC006509.4, SH2D7, RP11-140K17.2, P2RX6, BRWD1P3, SPATA31A7, THBD, CALR4P, CDH22, RP11-677O4.4, FAM90A10,
MARK2P6, BEND3P2, KSR2, CNGA4, PPP1R21, RP3-497J21.1, OR52I1, CRYAA, PLEKHG7, WFDC10B, RP11-333A23.2, SPHK1, ADCY10P1, CNGA1, SMIM19, RP11-420H19.1, RP11-995C19.2, SLC5A5, TEDDM1, CCDC154, FAM27E3, SLC49A3, PSTPIP1, KRTAP5-9, RP11-355I22.8,
EEF1A1P34, RAB44, RP11-794P6.2, AC092570.4, MYO5BP3, CTD-2033A16.2, RP1-4G17.5, EPHA1, RP11-241I20.1, WDR81, CLCN3, IGKV1D-17, ATG2A, AC002984.2, CTB-95D12.1, BX842568.1, FCN1, RP11-49K24.9, HHIPL2, TSNARE1, KEL, RP11-798G7.4, ZNF775, TRBV7-3, CHIC2,
SPDYE20P, SAXO4, MTND3P2, RP1-128M12.3, DUX4L27, AGAP13P, CTB-88F18.2, ZNF890P, PDE10A, TUBBP8, SLC35G3, DEK, CH507-236L23.2, CH507-338C24.2, RP11-385D13.1, RP11-927P21.7, CTD-2554C21.1, OR7E29P, PLEKHA7, TMCO1, RREB1, POU4F3, DUSP8P1, SEPTIN4, RP11-546B8.1,
CHCHD2P9, GGTLC1, SPATA31B1P, OR8R1P, SRCIN1, KRT26, ERICH6B, FKBP4P2, RBM25, TAFA1, CTD-2521M24.10, YRDC, RP11-343H5.4, ANAPC7, DNM1P46, HDAC6, LONRF2P1, LYL1, KRT78, HOXA2, PKNOX2, ZBED8, RYR1, ARPP21, OR2A5,
AC104389.31, U51561.1, GRAMD4P8, GNB5, LTA, RPL7AP33, PGAM1P3, FAM90A18, FAM90A19, FAM90A8, FAM90A3, DUSP8P2, USP17L18, FAM90A9, RP11-516A11.1, FAM90A14, FAM90A16, RP11-1023L17.1, OR5P1P, FAM90A5, RPS11P1, TCEANC, FAM90A4P, RP11-475E11.2, AC011043.2,
AC011841.1, FXYD1, NKG7, ZNF101P1, SEC11A, CHCHD2P7, OLIG1, NPIPB4, RP4-614O4.11, TBC1D29P, RNASE4, RASA4DP, VASH2, AC008265.2, C16orf96, TPMT, MMP28, PRRG2, C20orf204, ZNF320, FA2H, FAM90A13, RP5-1041C10.3, TRMT2B, TNPO1P2,
TRPC4, RP11-328C8.2, TNK1, CBX3P4, OR6T1, RP4-583P15.14, PGA3, ATP2B3, LPIN3, RP11-956A19.1, MECOM, RP11-84C10.1, SRRD, WFDC12, BMP10, GJA3, CCDC140, FBXW8, RP11-753G20.2, MAMLD1, RP11-80H18.3, MYOZ1, RP4-728D4.3, IL5RA, HS3ST3A1,
OR51E2, TOP3BP1, TRBV30, CTD-2545M3.6, ZFYVE19, FAM8A6P, FKBP4P8, ZFYVE21, NPAP1P6, NRL, DNHD1, RP5-1121H13.1, HMGA2, RP11-432F4.2, MTND4P4, PANO1, TTLL1, KIF21B, INTS5, GDF6, ZBTB47, USP17L24, USP17L25, USP17L26, GPRASP3P1,
MMACHC, SLAMF7, CTB-1I21.2, MFSD6L, THAP12P5, TNFRSF1B, PLCE1, SPRN, GSC, RAB37, KCNG4, HLA-V, RP11-551L14.4, RPTN, SYT6, RP11-368J22.2, UBXN11, DENND2B, HSPE1P5, NHERF4, GABRA2, WDR4, PCDHA11, OR7E24, RP11-548K12.6
